PLCB3
Homo sapiens, Harmonizome dataset Pathway Commons Protein-Protein Interactions

phospholipase C, beta 3 (phosphatidylinositol-specific). This gene encodes a member of the phosphoinositide phospholipase C beta enzyme family that catalyze the production of the secondary messengers diacylglycerol and inositol 1,4,5-triphosphate from phosphatidylinositol in G-protein-linked receptor-mediated signal transduction. Alternative splicing results in multiple transcript variants.[provided by RefSeq, May 2010] (NCBI Entrez Gene Database, 5331)

Link: http://www.ncbi.nlm.nih.gov/gene/5331
Set type: interacting protein
Association: protein-protein associations from low-throughput or high-throughput protein-protein interaction data
Measurement: association by data aggregation

Genes (444):
AARS1, ABAT, ABCF1, ACAA1, ACAD9, ACLY, ACO2, ACTB, ACTC1, ACTG1, ACTN1, ACTN4, ADD1, AGR2, AHNAK, AKT1, ALDOA, ALDOC, ANP32A, ANP32B, ANXA1, ANXA11, ANXA2, AP1B1, AP2A2,
AP2B1, AP3D1, AP3S1, APEX1, ARF1, ARHGAP1, ARHGDIB, ARHGEF10L, ARL2, ARPC4, ASNS, ATIC, ATP1A1, ATP1B3, ATP2A2, ATP5F1B, ATP6V1A, ATP6V1B2, ATP6V1C1, ATP6V1E1, AXIN1, BPNT1, BZW1, C11ORF48, CAD,
CALM1, CAMK2A, CAMK2B, CAMK2G, CAND1, CAPZA1, CAPZA2, CAPZB, CASP10, CCT7, CD44, CD46, CD63, CD9, CDC42, CDC73, CDCP1, CDK2, CDK5, CFL1, CHMP2A, CLIC1, CLTA, CLTC, CLTCL1,
CNDP2, COBLL1, COMMD5, COPA, COPB1, COPG1, COPZ1, CS, CSE1L, CSK, CST4, CSTA, CTNNA1, CTSD, CTTN, CUL3, CYFIP1, DAGLB, DCPH1, DDX3X, DHX29, DHX9, DNM1L, DNM2, DSP,
DSTN, DTD1, DTYMK, DYNC1H1, ECPAS, EEF1A1, EEF1A2, EEF1G, EEF2, EHD1, EHD4, EIF3M, EIF4A1, EIF4G3, ENO1, EPB41L1, EPB41L2, EPCAM, ESYT1, ETFA, EZR, FASN, FCER1A, FCER1G, FCHO2,
FCSK, FERMT2, FIS1, FKBP1A, FLNA, FLNB, FLNC, FNTA, FOXE1, G6PD, GANAB, GAPDH, GARS1, GET3, GNA11, GNA14, GNA15, GNAQ, GNB1, GNB3, GNG10, GNG12, GNG2, GNG3, GNG4,
GNG5, GNG7, GNG8, GOT1, GPA33, GPI, GSK3B, GSN, GTF3C4, HADHA, HADHB, HDHD5, HEBP2, HLA-A, HNRNPA2B1, HNRNPK, HSP90AA1, HSP90AB1, HSP90B1, HSPA1B, HSPA5, HSPA8, HSPA9, HSPB1, HSPD1,
HSPE1, HSPH1, HUWE1, HYOU1, IDH1, IDH2, IFRD1, IGF2BP2, IGHE, ILF3, INPP4B, IPO5, IPO7, IQGAP1, IQGAP2, ITGA2, ITGA3, ITGA6, ITGAV, ITGB1, ITGB4, ITGB5, ITPR1, ITPR2, ITPR3,
IWS1, JUP, KHDRBS1, KIF5B, KLC1, KPNB1, KRAS, KRIT1, KRT10, KRT18, KRT19, KRT77, KRT8, KYNU, LAMP1, LASP1, LDHA, LDHB, LGALS4, LPAR2, LPCAT2, MAPK1, MAPK14, MAPK3, MAPRE1,
MARK2, MCAM, MCM5, MDH2, MED14, MIF, MOGS, MS4A2, MSN, MTHFD1, MUC13, MX1, MYH10, MYH14, MYH9, MYL12A, MYL6, MYL6B, MYO1A, NAA16, NACA, NCAPG, NHERF1, NHERF2, NIF3L1,
NME1, NME2, NPEPPS, NPM1, NRAS, NSDHL, NUMA1, OPA1, OTUB1, OXSR1, P4HB, PABPC1, PARD3, PARD6A, PCBP1, PCK2, PCNA, PDCD10, PDIA3, PDIA4, PFKL, PFKP, PFN1, PGK1, PGM2,
PHACTR4, PHGDH, PIP, PITPNB, PKLR, PKM, PLAA, PLEC, PPL, PPP1CA, PPP2R1A, PPP2R2A, PPP2R2D, PPP5C, PRDX1, PRDX2, PRDX3, PRDX6, PRKACA, PRKAR2A, PRKCA, PRKDC, PRKG1, PRKG2, PRPF8,
PRXL2A, PSMA5, PSMA7, PSMB2, PSMC1, PSMC6, PSMD2, PSMD6, PTGES2, PTTG1IP, PUS1, PYGB, RAB10, RAB11A, RAB12, RAB14, RAB15, RAB1A, RAB5B, RAB5C, RAB6A, RAB7A, RAC1, RAC2, RACK1,
RAN, RAP2C, RCC2, RDX, RGS12, RHOB, RIGI, RPL18, RPL31, RPLP0, RPS10, RPS11, RPS14, RPS16, RPS19, RPS2, RPS24, RPS25, RPS7, RRAS, RSU1, RTCB, RUVBL1, SARS1, SART3,
SDCBP, SEC22B, SEC23A, SEC31A, SELENBP1, SEPTIN2, SEPTIN7, SEPTIN9, SET, SETD3, SF3B1, SH3GL2, SHMT2, SIN3A, SLC1A5, SLC25A11, SLC2A1, SLC2A14, SLC2A3, SLC3A2, SLC7A1, SNTA1, SNX1, SNX2, SPTAN1,
SPTBN1, SRP14, SRP68, SRP72, SSBP1, STIP1, STX3, SYNCRIP, SYNE1, SYNGR2, TAGLN2, TFRC, TIMM44, TKFC, TKT, TLN1, TMED10, TMX1, TNPO1, TNPO2, TOMM34, TOMM70, TPI1, TPM1, TPM3,
TRAP1, TRIM25, TRIM28, TRPC3, TRPM7, TUBA1A, TUBA1B, TUBA1C, TUBA3C, TUBB, TUBB1, TUBB2A, TUBB3, TUBB4B, TXN, UBC, UBE2L3, UBE2O, UBQLN1, UBQLN2, UBXN1, UGDH, USO1, VCL, VCP,
VPS45, VSNL1, WASHC4, WDR1, WNK1, XPO1, XPO4, XPO5, XPO7, XPOT, XRCC5, XRCC6, YBX1, YBX3, YWHAB, YWHAE, YWHAZ, ZNFX1, ZWILCH
